Transcription factor: STP2 (Stp2p)
Species: Saccharomyces cerevisiae
Database: TFLink, small-scale evidence

Targets (8):
- AGP1 (amino acid transporter AGP1): array technology/partial DNA sequence identification by hybridization,chromatin immunoprecipitation array,tag visualisation by enzyme assay [Yeastract]; PMID 12399584, 16709784, 15197729, 19906648, 24170807
- AGP2 (Agp2p): chromatin immunoprecipitation assay,electrophoretic mobility shift assay [Yeastract]; PMID 19906648, 16077013, 24170807
- BAP2 (branched-chain amino acid permease BAP2): electrophoretic mobility shift assay,northern blot,reverse transcription pcr,tag visualisation by enzyme assay [Yeastract]; PMID 11212916, 26546823, 19906648, 24170807, 10648791
- BAP3 (amino acid transporter BAP3): reverse transcription pcr,tag visualisation by enzyme assay [Yeastract]; PMID 24170807, 26546823, 10648791
- DIP5 (dicarboxylic amino acid permease): reverse transcription pcr,tag visualisation by enzyme assay [Yeastract]; PMID 19906648, 26546823, 24170807
- GNP1 (glutamine permease GNP1): array technology/partial DNA sequence identification by hybridization,reverse transcription pcr [Yeastract]; PMID 26546823, 24170807, 15197729
- MUP1 (Mup1p): array technology/partial DNA sequence identification by hybridization,reverse transcription pcr [Yeastract]; PMID 26546823, 24170807, 15197729
- UGA4 (Uga4p): array technology/partial DNA sequence identification by hybridization,tag visualisation by enzyme assay [Yeastract]; PMID 24170807, 20581295, 15197729
